# cAMP binding

Organism: Drosophila melanogaster
Source: Gene Ontology annotations
Aspect: molecular function
Evidence codes: IBA biological aspect of ancestor

Binding to cAMP, the nucleotide cyclic AMP (adenosine 3',5'-cyclophosphate).

Genes annotated directly (3):
- bves (bves): enables, IBA
- Pka-R1 (Protein kinase, cAMP-dependent, regulatory subunit type 1): enables, IBA
- Pka-R2 (Protein kinase, cAMP-dependent, regulatory subunit type 2): enables, IBA

Identifier: GO:0030552
Synonyms: 3',5' cAMP binding; 3',5'-cAMP binding; adenosine 3',5'-cyclophosphate binding; cyclic AMP binding
Parent terms: is a cyclic nucleotide binding; is a adenyl ribonucleotide binding; is a anion binding
